Relations of Homo sapiens HHEX in curated interaction databases, through Pathway Commons

HHEX interacts with ABI1 (IntAct/BioGRID) [PMID 32296183]; ABI2 (IntAct/BioGRID) [PMID 32296183]; ANAPC10 (BioGRID) [PMID 27097363]; ANAPC4 (BioGRID) [PMID 27097363]; APOBEC3C (IntAct/BioGRID) [PMID 32296183]; CCL1 (IntAct) [PMID 33179750]; CDC20 (BioGRID) [PMID 27097363]; CDC27 (BioGRID) [PMID 27097363]; CSF2 (IntAct) [PMID 33179750]; CXCL10 (IntAct) [PMID 33179750]; CYSRT1 (IntAct/BioGRID) [PMID 32296183]; EFEMP2 (IntAct/BioGRID/HPRD) [PMID 16189514]; FZR1 (BioGRID) [PMID 27097363]; GATA2 (HPRD) [PMID 15016828]; GATA6 (HPRD) [PMID 15016828]; GRN (IntAct) [PMID 32814053]; HNF4A (BIND) [PMID 14988562]; IFNL1 (IntAct) [PMID 33179750]; IL15 (IntAct) [PMID 33179750]; IL17F (IntAct) [PMID 33179750]; IL25 (IntAct) [PMID 33179750]; IL33 (IntAct) [PMID 33179750]; JUN (HPRD) [PMID 11551904]; KHDRBS2 (IntAct/BioGRID) [PMID 32296183]; KRTAP1-3 (IntAct/BioGRID) [PMID 32296183].
HHEX interacts with KRTAP10-3 (BioGRID) [PMID 25416956]; KRTAP10-5 (IntAct/BioGRID) [PMID 25416956]; KRTAP10-6 (IntAct/BioGRID) [PMID 32296183]; KRTAP10-7 (IntAct/BioGRID) [PMID 25416956]; KRTAP10-8 (IntAct/BioGRID) [PMID 25416956, 32296183]; KRTAP19-1 (IntAct/BioGRID) [PMID 32296183]; KRTAP2-3 (BioGRID) [PMID 32296183]; KRTAP2-4 (IntAct/BioGRID) [PMID 32296183]; KRTAP4-12 (IntAct/BioGRID/HPRD) [PMID 16189514]; KRTAP5-7 (IntAct/BioGRID) [PMID 32296183]; KRTAP5-8 (IntAct/BioGRID) [PMID 32296183]; KRTAP5-9 (IntAct/BioGRID) [PMID 32296183]; KRTAP6-1 (IntAct/BioGRID) [PMID 32296183]; KRTAP6-2 (IntAct/BioGRID) [PMID 32296183]; KRTAP6-3 (BioGRID) [PMID 32296183]; MDFI (IntAct/BioGRID) [PMID 32296183]; NBPF19 (BioGRID) [PMID 32296183]; NOTCH2NLA (BioGRID) [PMID 32296183]; NOTCH2NLC (IntAct) [PMID 32296183]; PFDN5 (IntAct/BioGRID) [PMID 32296183]; PML (BioGRID/HPRD) [PMID 10597310]; PPBP (IntAct) [PMID 33179750]; PSMA3 (BioGRID/HPRD) [PMID 12826010]; PSTPIP1 (IntAct/BioGRID) [PMID 32296183]; RAE1 (BioGRID) [PMID 27097363].
HHEX interacts with RBMY1F (IntAct/BioGRID) [PMID 32296183]; RBMY1J (IntAct/BioGRID) [PMID 32296183]; SOX10 (HPRD) [PMID 16582099]; SOX8 (HPRD) [PMID 16582099]; TLE1 (BIND/BioGRID/HPRD) [PMID 15187083]; TLE5 (IntAct/BioGRID) [PMID 32296183]; TNFSF10 (IntAct) [PMID 33179750]; TNFSF14 (IntAct) [PMID 33179750]; TP53BP2 (BioGRID) [PMID 32296183]; TRMT6 (IntAct/BioGRID) [PMID 21988832]; WFS1 (IntAct) [PMID 32814053]; XCL2 (IntAct) [PMID 33179750].